Organism: Homo sapiens
Source: Harmonizome dataset GAD Gene-Disease Associations
Set type: disease
Association: gene-disease associations curated from genetic association studies
Measurement: genetic association by data aggregation from genome-wide association and other genetic association studies

Genes (16):
- ALDH1A1 (aldehyde dehydrogenase 1 family member A1)
- CYP1B1 (cytochrome P450 family 1 subfamily B member 1)
- NOS2 (nitric oxide synthase 2)
- NOS3 (nitric oxide synthase 3)
- SLC6A4 (solute carrier family 6 member 4)
- CYP17A1 (cytochrome P450 family 17 subfamily A member 1)
- ESR1 (estrogen receptor 1)
- EPHX1 (epoxide hydrolase 1)
- ALDH2 (aldehyde dehydrogenase 2 family member)
- GSTT2 (glutathione S-transferase theta 2 (gene/pseudogene))
- HSD17B3 (hydroxysteroid 17-beta dehydrogenase 3)
- OGG1 (8-oxoguanine DNA glycosylase)
- GSTM3 (glutathione S-transferase mu 3)
- COMT (catechol-O-methyltransferase)
- NUDT1 (nudix hydrolase 1)
- ADH1C (alcohol dehydrogenase 1C (class I), gamma polypeptide)

Gene set: alcohol abuse; smoking behavior
disease cluster belonging to disease group chemdependency (Genetic Association Database)
